Organism: Homo sapiens
Source: Enrichr library lncHUB lncRNA Co-Expression
Set type: genes whose expression correlates most with the named gene across public RNA-seq samples
Resource: https://amp.pharm.mssm.edu/lnchub/

Genes (100):
- AAAS (aladin WD repeat nucleoporin)
- ALKAL2 (ALK and LTK ligand 2)
- AMHR2 (anti-Mullerian hormone receptor type 2)
- ANKDD1A (ankyrin repeat and death domain containing 1A)
- AS3MT (arsenite methyltransferase)
- ASB17 (ankyrin repeat and SOCS box containing 17)
- ASB4 (ankyrin repeat and SOCS box containing 4)
- ASH2L (ASH2 like, histone lysine methyltransferase complex subunit)
- BBLN (bublin coiled coil protein)
- BORCS7-ASMT (BORCS7-ASMT readthrough (NMD candidate))
- C2CD2 (C2 calcium dependent domain containing 2)
- CCDC69 (coiled-coil domain containing 69)
- CCT8L2 (chaperonin containing TCP1 subunit 8 like 2)
- CIMIP2B (ciliary microtubule inner protein 2B)
- CYB5B (cytochrome b5 type B)
- CYP11A1 (cytochrome P450 family 11 subfamily A member 1)
- CYP11B1 (cytochrome P450 family 11 subfamily B member 1)
- CYP17A1 (cytochrome P450 family 17 subfamily A member 1)
- CYP21A2 (cytochrome P450 family 21 subfamily A member 2)
- DAND5 (DAN domain BMP antagonist family member 5)
- DMAP1 (DNA methyltransferase 1 associated protein 1)
- DUSP21 (dual specificity phosphatase 21)
- EDA (ectodysplasin A)
- ERG28 (ergosterol biosynthesis 28 homolog)
- FAM43B (family with sequence similarity 43 member B)
- FDX1 (ferredoxin 1)
- FDXR (ferredoxin reductase)
- FLYWCH2 (FLYWCH family member 2)
- FNDC10 (fibronectin type III domain containing 10)
- GRAMD1B (GRAM domain containing 1B)
- GSTA3 (glutathione S-transferase alpha 3)
- GSTA4 (glutathione S-transferase alpha 4)
- HCRTR2 (hypocretin receptor 2)
- HSD3B2 (hydroxy-delta-5-steroid dehydrogenase, 3 beta- and steroid delta-isomerase 2)
- HSPE1 (heat shock protein family E (Hsp10) member 1)
- HSPE1-MOB4 (HSPE1-MOB4 readthrough)
- IFI27L1 (interferon alpha inducible protein 27 like 1)
- ING2 (inhibitor of growth family member 2)
- INHA (inhibin subunit alpha)
- KCNA4 (potassium voltage-gated channel subfamily A member 4)
- KCNK3 (potassium two pore domain channel subfamily K member 3)
- KLHDC8B (kelch domain containing 8B)
- LONP1 (lon peptidase 1, mitochondrial)
- MAMSTR (MEF2 activating motif and SAP domain containing transcriptional regulator)
- MAP3K15 (mitogen-activated protein kinase kinase kinase 15)
- MC2R (melanocortin 2 receptor)
- MED25 (mediator complex subunit 25)
- MGARP (mitochondria localized glutamic acid rich protein)
- MOB4 (MOB family member 4, phocein)
- MPV17L2 (MPV17 mitochondrial inner membrane protein like 2)
- MRAP (melanocortin 2 receptor accessory protein)
- MTRNR2L10 (MT-RNR2 like 10 (pseudogene))
- MTRNR2L13 (MT-RNR2 like 13 (pseudogene))
- MTRNR2L5 (MT-RNR2 like 5 (pseudogene))
- MTRNR2L7 (MT-RNR2 like 7 (pseudogene))
- MYBPC3 (myosin binding protein C3)
- NDUFC1 (NADH:ubiquinone oxidoreductase subunit C1)
- NR0B1 (nuclear receptor subfamily 0 group B member 1)
- NR5A1 (nuclear receptor subfamily 5 group A member 1)
- OR10G3 (olfactory receptor family 10 subfamily G member 3)
- OR1K1 (olfactory receptor family 1 subfamily K member 1)
- OR2B11 (olfactory receptor family 2 subfamily B member 11)
- OR2F2 (olfactory receptor family 2 subfamily F member 2)
- OR2T27 (olfactory receptor family 2 subfamily T member 27)
- OR2T3 (olfactory receptor family 2 subfamily T member 3)
- OR2T34 (olfactory receptor family 2 subfamily T member 34)
- OR2T7 (olfactory receptor family 2 subfamily T member 7 (gene/pseudogene))
- OR2Z1 (olfactory receptor family 2 subfamily Z member 1)
- OR4D11 (olfactory receptor family 4 subfamily D member 11)
- OR52B2 (olfactory receptor family 52 subfamily B member 2)
- OR5C1 (olfactory receptor family 5 subfamily C member 1)
- OR6Y1 (olfactory receptor family 6 subfamily Y member 1)
- PAM16 (presequence translocase associated motor 16)
- PEG3 (paternally expressed 3)
- PLBD2 (phospholipase B domain containing 2)
- POR (cytochrome p450 oxidoreductase)
- PORCN (porcupine O-acyltransferase)
- PRKACA (protein kinase cAMP-activated catalytic subunit alpha)
- REXO1 (RNA exonuclease 1 homolog)
- RHBDD2 (rhomboid domain containing 2)
- SCARB1 (scavenger receptor class B member 1)
- SERPINA5 (serpin family A member 5)
- SGSH (N-sulfoglucosamine sulfohydrolase)
- SIGLEC11 (sialic acid binding Ig like lectin 11)
- SLC8B1 (solute carrier family 8 member B1)
- SMIM10L2A (small integral membrane protein 10 like 2A)
- SMIM10L2B (small integral membrane protein 10 like 2B)
- SPMIP5 (sperm microtubule inner protein 5)
- SRRM3 (serine/arginine repetitive matrix 3)
- STAR (steroidogenic acute regulatory protein)
- SULT2A1 (sulfotransferase family 2A member 1)
- SUN5 (Sad1 and UNC84 domain containing 5)
- TM7SF2 (transmembrane 7 superfamily member 2)
- TMEM147 (transmembrane protein 147)
- TMEM52 (transmembrane protein 52)
- UQCC5 (ubiquinol-cytochrome c reductase complex assembly factor 5)
- WHRN (whirlin)
- ZDHHC19 (zDHHC palmitoyltransferase 19)
- ZNF275 (zinc finger protein 275)
- ZNF836 (zinc finger protein 836)

Gene list: LINC01766
